Organism: Caenorhabditis elegans
Source: GTRD 18.06
Method: at least one ChIP-seq meta-cluster of the factor in the promoter, -1000 to +100 bp from the transcription start site

Bound genes (434):
21ur-10079 21ur-10732 21ur-11187 21ur-11543 21ur-11780 21ur-11856 21ur-11941 21ur-1199 21ur-12029 21ur-12159 21ur-12242 21ur-12272 21ur-12294 21ur-12327 21ur-12333 21ur-12719 21ur-13151 21ur-13163 21ur-13316 21ur-13356 21ur-13428 21ur-14183 21ur-14858 21ur-15077 21ur-15339
21ur-15640 21ur-1581 21ur-210 21ur-231 21ur-2519 21ur-2716 21ur-3647 21ur-3792 21ur-4001 21ur-4138 21ur-4553 21ur-4848 21ur-5022 21ur-5495 21ur-592 21ur-6078 21ur-6284 21ur-6715 21ur-699 21ur-7158 21ur-7330 21ur-7367 21ur-8264 21ur-8481 21ur-8634
21ur-8662 21ur-9318 21ur-9319 21ur-967 21ur-9939 acy-1 aexr-3 apb-1 arrd-4 ast-1 atx-2 B0222.1 B0334.17 B0361.13 B0393.10 B0457.4 B0491.6 bmy-1 bra-1 btb-14 C01H6.3 C01H6.4 C05D2.12 C05D2.13 C05G6.t1
C06A1.9 C06E2.1 C07A9.9 C08F8.9 C09G1.2 C11E4.8 C12D8.21 C13G3.7 C14A11.9 C15F1.15 C16C8.18 C17C3.22 C17C3.23 C17H12.31 C18H7.16 C25E10.17 C26B2.7 C26E6.16 C27A2.8 C27D6.14 C27F2.9 C28D4.17 C30E1.9 C32D5.14 C32D5.18
C33A12.4 C33B4.4 C34C12.2 C34G6.13 C35D10.12 C39B10.5 C39D10.15 C44C1.1 C45G9.11 C45G9.2 C48C5.4 C48C5.6 C48C5.9 C48C5.t1 C53C7.t1 C53C7.t2 cccp-1 cdc-48.1 ceh-23 ceph-41 cepr-104.2 chtl-1 cla-1 clsp-1 cmk-1
cnnm-2 col-148 cpt-2 crh-2 cul-2 cyn-3 D1007.3 D2092.10 D2092.13 daf-1 dct-15 dhhc-4 dpsm-1 dyf-11 dyf-2 ecps-1 eef-1A.2 eef-2 eel-1 egl-30 epg-9 F08G12.3 F09E5.11 F09E5.18 F09E5.9
F10E9.1 F15G9.8 F15G9.t1 F15G9.t2 F16F9.19 F17A9.4 F17C11.12 F17C8.10 F19C7.8 F20G2.7 F21C10.3 F22F1.2 F22F1.3 F22F1.6 F22F1.7 F22F1.t7 F22F7.7 F23A7.t1 F25D1.11 F28B12.1 F28F8.12 F28F8.t3 F29A7.3 F29A7.4 F29A7.6
F33C8.7 F33C8.9 F36G3.3 F38B7.3 F39F10.2 F40F11.3 F40F11.5 F40F11.6 F41D9.t3 F41G3.5 F43C11.7 F44A2.13 F44E5.16 F45E4.15 F46B6.9 F48G7.4 F49D11.2 F49E12.14 F49E12.8 F49E8.6 F49H12.10 F49H12.3 F49H12.4 F53F10.7 F55C12.15
F56F3.12 F56F3.13 F58A6.2 fbxa-84 fbxb-58 fbxc-41 fbxl-2 fkh-7 gcy-35 gei-8 glb-25 gpc-1 gpcp-1 gpr-158 gst-31 H01A20.4 H10D18.1 H41C03.3 hacl-1 hsp-16.2 hsp-16.41 ift-20 ifta-1 ins-14 ins-39
jun-1 K04C2.7 K05G3.t1 K06A1.10 K06A1.9 K07A1.20 K08F11.7 K10D6.4 K11D2.4 K12H4.5 kcnl-2 klp-13 lec-2 lfi-1 lgc-30 lin-5 lin-9 linc-73 lit-1 lmn-1 lmp-1 lntl-1 lst-5 lst-6 M02F4.12
M02F4.t1 M02F4.t2 M04B2.11 M04B2.12 maco-1 maph-9 mdt-19 mep-1 mig-38 mir-1022 mir-1821 mir-2214 mir-264 mir-792 mir-8189 mrps-28 mtcu-2 ncs-6 nekl-4 nhr-105 nhr-159 nhr-167 nhr-173 nhr-188 nhr-196
nhr-198 nhr-214 nhr-252 nhr-253 nhr-4 nhr-50 nhr-58 nhr-66 nhr-9 npp-6 npr-3 nssp-49 nssp-64 ntl-11 num-1 osgn-1 osm-5 osta-1 pghm-1 pigm-1 pinn-1 ppm-1.A pqn-18 ptp-8 ptr-5
R01B10.7 R02F11.2 R02F2.1 R04E5.8 R04E5.9 R07E5.16 R102.15 rab-3 rabx-5 rbf-1 rfip-1 rgs-1 rpi-2 rpl-7A rrf-2 rsp-1 rsp-2 rund-1 sbt-1 seip-1 set-21 ska-1 skr-19 slc-17.2 sls-2.1
sls-2.2 sls-2.8 smu-2 snrp-40.1 snt-4 snt-6 spcs-3 spd-5 srh-10 srh-68 srm-6 srpr-3 srv-15 srx-13 srz-10 swm-1 sym-3 T01H3.8 T02E1.2 T04D3.5 T05C12.8 T10B10.11 T10B10.4 T13C2.7 T22C1.1
T23B3.2 T23F2.3 T25C12.7 T27A8.8 T27F2.6 tbb-4 tbc-18 thoc-5 tim-1 tlk-1 tmem-138 tos-1 tsp-20 ttll-11 tub-1 ubc-21 ubc-22 uggt-1 ugt-18 unc-119 unc-36 unc-43 upp-1 vpr-1 W02B3.3
W03H9.2 W05F2.7 W07G1.15 W07G1.18 W07G1.20 W07G1.21 WBGene00017915 wshc-2 xbx-3 xbx-6 Y102A11A.9 Y105C5A.15 Y106G6H.16 Y17D7B.10 Y17D7B.7 Y24D9A.10 Y24D9A.9 Y26E6A.2 Y34D9A.8 Y37D8A.27 Y37D8A.6 Y39A1A.2 Y41C4A.17 Y41E3.7 Y43F8B.2
Y43F8C.22 Y48B6A.21 Y48G8AR.4 Y48G8AR.5 Y48G8AR.6 Y49E10.34 Y49F6B.8 Y53F4B.36 Y53F4B.45 Y54G11A.2 Y54G2A.68 Y54G2A.69 Y55F3BR.15 Y55F3BR.19 Y62F5A.12 Y67D8C.16 Y73F8A.5 Y75B8A.23 Y7A5A.6 Y97E10AR.1 Y9C2UA.1 ZC13.11 ZC13.2 ZC404.1 zchc-1A
ZK1037.12 ZK287.12 ZK418.10 ZK418.11 ZK418.2 ZK563.8 ZK563.t1 ZK783.t1 znf-474

Factor: Q9TZK1
